# microspike

Organism: Mus musculus
Source: Gene Ontology annotations
Aspect: cellular component
Evidence codes: IDA direct assay; IEA electronic annotation; ISO sequence orthology; ISS sequence or structural similarity

A dynamic, actin-rich projection extending from the surface of a migrating animal cell.

Genes annotated directly (4):
- Ezr (ezrin): located in, ISO
- Fscn1 (fascin actin-bundling protein 1): located in, ISS; IEA; ISO
- Prom2 (prominin 2): located in, ISO; ISS PMID:12514187
- Sdc3 (syndecan 3): located in, IDA PMID:12084985

Identifier: GO:0044393
Parent terms: is a plasma membrane bounded cell projection
